# communityacquired

Organism: Homo sapiens
Source: Harmonizome dataset GeneRIF Biological Term Annotations
Set type: biological term
Association: gene-biological term associations from literature-supported statements describing functions of genes
Measurement: association by literature curation

Genes (32):
AXL, MIF, GSTM1, CTSB, CYP1A1, THBD, IL1RN, NPPB, IL10, CR1, CFTR, CD14, ADM, MBL2, C3, CST3, HMGB1, NEWENTRY, SERPINE1, MASP2, FCGR2A, SFTPD, AVP, AGER, IL6,
CRP, ACE, SFTPC, MMP9, CALCA, MYLK, TNNT2
